Disease: hereditary spastic paraplegia 18
Species: Homo sapiens
Database: Rat Genome Database disease ontology annotations
Description: A hereditary spastic paraplegia that has material basis in mutation in the ERLIN2 gene on chromosome 8p11.
Identifier: DOID:0110771
Synonyms: SPG18
Parent terms: is a hereditary spastic paraplegia
Child terms with annotated genes: hereditary spastic paraplegia 18A (1); hereditary spastic paraplegia 18B (1)
Evidence codes: EXP inferred from experiment; IAGP association of genotype and phenotype

Genes annotated directly (1):
- ERLIN2 (ER lipid raft associated 2): EXP from CTD; IAGP from ClinVar; IAGP from ClinVar PMID:25741868; 1 more
